GO term: iron ion transmembrane transporter activity
Species: Aspergillus nidulans FGSC A4
Database: Gene Ontology annotations
Description: Enables the transfer of iron (Fe) ions from one side of a membrane to the other.
Identifier: GO:0005381
Synonyms: iron cation channel activity; iron channel activity; iron transporter activity; transmembrane iron ion permease activity; transmembrane iron permease activity
Parent terms: is a transition metal ion transmembrane transporter activity
Child terms with annotated genes: ferrous iron transmembrane transporter activity (3)
Aspect: molecular function
Evidence codes: IEA electronic annotation

Genes annotated directly (1):
- ANIA_06845 (putative iron-regulated transporter): enables, IEA

Further genes annotated to more specific terms (3):
- ANIA_04990 (VIT1/CCC1 transporter family protein)
- mrsA (putative mitochondrial carrier protein)
- ANIA_03681 (Fe2+/Mn2+ transporter)
